Organism: Dictyostelium discoideum
Source: Gene Ontology annotations
Aspect: biological process
Evidence codes: IBA biological aspect of ancestor

Genes annotated directly (1):
- glyS (glycine-tRNA ligase): involved in, IBA

GO term: mitochondrial glycyl-tRNA aminoacylation
The process of coupling glycine to glycyl-tRNA in a mitochondrion, catalyzed by glycyl-tRNA synthetase. In tRNA aminoacylation, the amino acid is first activated by linkage to AMP and then transferred to either the 2'- or the 3'-hydroxyl group of the 3'-adenosine residue of the tRNA.
Identifier: GO:0070150
Parent terms: is a glycyl-tRNA aminoacylation; is a tRNA aminoacylation for mitochondrial protein translation
